neonatal-onset severe multisystemic autoinflammatory disease with increased IL18
Homo sapiens, GenCC gene-disease validity submissions

Identifier: MONDO:0850065

Genes (1):
- CDC42 (cell division cycle 42): supportive (autosomal dominant, Orphanet) PMID:31271789
